# BL2138 (ROCK1)

Organism: Homo sapiens
Source: Harmonizome dataset NURSA Protein Complexes
Set type: protein complex
Association: protein-protein complex associations by identification of protein in complex recovered using IP-MS
Measurement: protein complex by immuno-precipitation followed by mass spectrometry

Genes (123):
- HSPA5 (heat shock protein family A (Hsp70) member 5)
- RIF1 (replication timing regulatory factor 1)
- RENBP (renin binding protein)
- TRIM21 (tripartite motif containing 21)
- TUBB7P (tubulin beta 7 pseudogene)
- RGPD8 (RANBP2 like and GRIP domain containing 8)
- ECI2 (enoyl-CoA delta isomerase 2)
- HSP90AA1 (heat shock protein 90 alpha family class A member 1)
- RBM43 (RNA binding motif protein 43)
- ENTR1 (endosome associated trafficking regulator 1)
- RAB2B (RAB2B, member RAS oncogene family)
- VIM (vimentin)
- NDRG1 (N-myc downstream regulated 1)
- H2AC7 (H2A clustered histone 7)
- ACTG1 (actin gamma 1)
- RUVBL1 (RuvB like AAA ATPase 1)
- CCT4 (chaperonin containing TCP1 subunit 4)
- EEF1A1 (eukaryotic translation elongation factor 1 alpha 1)
- DGKD (diacylglycerol kinase delta)
- RANBP2 (RAN binding protein 2)
- SEPTIN8 (septin 8)
- ROCK2 (Rho associated coiled-coil containing protein kinase 2)
- SLC8A2 (solute carrier family 8 member A2)
- HDAC1 (histone deacetylase 1)
- PARP1 (poly(ADP-ribose) polymerase 1)
- CUX1 (cut like homeobox 1)
- NES (nestin)
- YWHAB (tyrosine 3-monooxygenase/tryptophan 5-monooxygenase activation protein beta)
- PHGDH (phosphoglycerate dehydrogenase)
- PCBP1 (poly(rC) binding protein 1)
- FLNA (filamin A)
- PRPH (peripherin)
- PUF60 (poly(U) binding splicing factor 60)
- FUBP1 (far upstream element binding protein 1)
- SSNA1 (SS nuclear autoantigen 1)
- EIF4A3 (eukaryotic translation initiation factor 4A3)
- EEF1A2 (eukaryotic translation elongation factor 1 alpha 2)
- GPI (glucose-6-phosphate isomerase)
- TUBB6 (tubulin beta 6 class V)
- SQSTM1 (sequestosome 1)
- SEPTIN7 (septin 7)
- PGK1 (phosphoglycerate kinase 1)
- ANXA2 (annexin A2)
- DCD (dermcidin)
- TRPM1 (transient receptor potential cation channel subfamily M member 1)
- HSP90AB1 (heat shock protein 90 alpha family class B member 1)
- CTH (cystathionine gamma-lyase)
- MYO6 (myosin VI)
- RPLP1 (ribosomal protein lateral stalk subunit P1)
- SEPTIN9 (septin 9)
- AKAP10 (A-kinase anchoring protein 10)
- EIF2S1 (eukaryotic translation initiation factor 2 subunit alpha)
- EEF2 (eukaryotic translation elongation factor 2)
- FHL3 (four and a half LIM domains 3)
- HSPB1 (heat shock protein family B (small) member 1)
- UBA1 (ubiquitin like modifier activating enzyme 1)
- UBE2O (ubiquitin conjugating enzyme E2 O)
- ROCK1 (Rho associated coiled-coil containing protein kinase 1)
- HSPA6 (heat shock protein family A (Hsp70) member 6)
- LMNA (lamin A/C)
- LDHB (lactate dehydrogenase B)
- CORO1B (coronin 1B)
- ELOC (elongin C)
- AMBRA1 (autophagy and beclin 1 regulator 1)
- GEN1 (GEN1 structure-specific endonuclease)
- PKM (pyruvate kinase M1/2)
- ACTG2 (actin gamma 2, smooth muscle)
- ENO1 (enolase 1)
- ACLY (ATP citrate lyase)
- CDC42EP4 (CDC42 effector protein 4)
- HAUS6 (HAUS augmin like complex subunit 6)
- MAD1L1 (mitotic arrest deficient 1 like 1)
- CCT8 (chaperonin containing TCP1 subunit 8)
- RANGAP1 (Ran GTPase activating protein 1)
- TUBB4B (tubulin beta 4B class IVb)
- SEPHS1 (selenophosphate synthetase 1)
- POLDIP3 (DNA polymerase delta interacting protein 3)
- SHQ1 (SHQ1, H/ACA ribonucleoprotein assembly factor)
- HSPA8 (heat shock protein family A (Hsp70) member 8)
- SEPTIN10 (septin 10)
- YWHAE (tyrosine 3-monooxygenase/tryptophan 5-monooxygenase activation protein epsilon)
- HSPA2 (heat shock protein family A (Hsp70) member 2)
- HNRNPK (heterogeneous nuclear ribonucleoprotein K)
- HAUS3 (HAUS augmin like complex subunit 3)
- CCT3 (chaperonin containing TCP1 subunit 3)
- ARFGEF2 (ARF guanine nucleotide exchange factor 2)
- TPI1 (triosephosphate isomerase 1)
- TKT (transketolase)
- MATR3 (matrin 3)
- IMPDH2 (inosine monophosphate dehydrogenase 2)
- RARS1 (arginyl-tRNA synthetase 1)
- RUVBL2 (RuvB like AAA ATPase 2)
- HSD17B4 (hydroxysteroid 17-beta dehydrogenase 4)
- TUBA1C (tubulin alpha 1c)
- YWHAG (tyrosine 3-monooxygenase/tryptophan 5-monooxygenase activation protein gamma)
- PTBP1 (polypyrimidine tract binding protein 1)
- SEPTIN2 (septin 2)
- CAPG (capping actin protein, gelsolin like)
- TRIP13 (thyroid hormone receptor interactor 13)
- PRDX1 (peroxiredoxin 1)
- PLIN3 (perilipin 3)
- H2BC10 (H2B clustered histone 10)
- TUBB2A (tubulin beta 2A class IIa)
- PCMTD1 (protein-L-isoaspartate (D-aspartate) O-methyltransferase domain containing 1)
- NME1-NME2 (NME1-NME2 readthrough)
- TAGLN3 (transgelin 3)
- TUBB (tubulin beta class I)
- CSE1L (chromosome segregation 1 like)
- EIF4A1 (eukaryotic translation initiation factor 4A1)
- FLYWCH2 (FLYWCH family member 2)
- DDX17 (DEAD-box helicase 17)
- DDX39A (DExD-box helicase 39A)
- COIL (coilin)
- TUBA3E (tubulin alpha 3e)
- PDIA4 (protein disulfide isomerase family A member 4)
- GAPDH (glyceraldehyde-3-phosphate dehydrogenase)
- EIF4A2 (eukaryotic translation initiation factor 4A2)
- HSPA1B (heat shock protein family A (Hsp70) member 1B)
- MARS1 (methionyl-tRNA synthetase 1)
- CCT2 (chaperonin containing TCP1 subunit 2)
- KPNB1 (karyopherin subunit beta 1)
- FASN (fatty acid synthase)
- C4B (complement C4B (Chido/Rodgers blood group))
